iModulon: XylR iModulon
Species: Escherichia coli K-12 MG1655
Database: iModulonDB, dataset precise278
Regulator: XylR
Function: Xylose catabolism
Category: Carbon Source Utilization
Overlap with the known regulon: precision 46%, recall 86%
Method: independent component analysis of an RNA expression compendium
Expression variance explained: 0.00%

Member genes:
- yagG (b0270): putative D-xylonate transporter YagG [Carbohydrate transport and metabolism]
- yagH (b0271): CP4-6 prophage; putative xylosidase/arabinosidase [Carbohydrate transport and metabolism]
- yiaA (b3562): conserved inner membrane protein YiaA [Function unknown]
- yiaB (b3563): conserved inner membrane protein YiaB [Function unknown]
- xylB (b3564): xylulokinase [Nucleotide transport and metabolism]
- xylA (b3565): xylose isomerase [Carbohydrate transport and metabolism]
- xylF (b3566): xylose ABC transporter periplasmic binding protein [Carbohydrate transport and metabolism]
- xylG (b3567): xylose ABC transporter ATP binding subunit [Carbohydrate transport and metabolism]
- xylH (b3568): xylose ABC transporter membrane subunit [Carbohydrate transport and metabolism]
- xylR (b3569): DNA-binding transcriptional dual regulator XylR [Transcription]
- yicI (b3656): alpha-D-xyloside xylohydrolase [Carbohydrate transport and metabolism]
- yicJ (b3657): putative xyloside transporter YicJ [Carbohydrate transport and metabolism]
- xylE (b4031): D-xylose:H(+) symporter [Amino acid transport and metabolism]
